Gene set: PMC6547541-13059 2019 1713 MOESM2 ESM.xlsx-Clo DN-Unnamed 30
Species: Homo sapiens
Database: Enrichr library Rummagene signatures
Study: PMC6547541
Set type: gene sets mined from supplementary tables of open-access papers
Resource: https://rummagene.com/

Labelled down (130):
- DENND2B (DENN domain containing 2B)
- E2F1 (E2F transcription factor 1)
- EIF2AK4 (eukaryotic translation initiation factor 2 alpha kinase 4)
- FBP1 (fructose-bisphosphatase 1)
- FYRD1 (FYRN and FYRC domains INO80 complex interactor 1)
- GANAB (glucosidase II alpha subunit)
- GET4 (guided entry of tail-anchored proteins factor 4)
- H1-0 (H1.0 linker histone)
- H2AC4 (H2A clustered histone 4)
- H2AC8 (H2A clustered histone 8)
- HES6 (hes family bHLH transcription factor 6)
- HM13 (histocompatibility minor 13)
- HNRNPUL1 (heterogeneous nuclear ribonucleoprotein U like 1)
- ITPKA (inositol-trisphosphate 3-kinase A)
- ITPRID2 (ITPR interacting domain containing 2)
- JMJD8 (jumonji domain containing 8)
- MAGOH (mago homolog, exon junction complex subunit)
- MAPK7 (mitogen-activated protein kinase 7)
- MAPKAPK3 (MAPK activated protein kinase 3)
- MBD2 (methyl-CpG binding domain protein 2)
- MBD6 (methyl-CpG binding domain protein 6)
- MCAT (malonyl-CoA-acyl carrier protein transacylase)
- MCCC2 (methylcrotonyl-CoA carboxylase subunit 2)
- MCM7 (minichromosome maintenance complex component 7)
- MGLL (monoglyceride lipase)
- MLXIP (MLX interacting protein)
- MRPS16 (mitochondrial ribosomal protein S16)
- MRTFA (myocardin related transcription factor A)
- MTR (5-methyltetrahydrofolate-homocysteine methyltransferase)
- MYBBP1A (MYB binding protein 1a)
- NAA10 (N-alpha-acetyltransferase 10, NatA catalytic subunit)
- NAA60 (N-alpha-acetyltransferase 60, NatF catalytic subunit)
- NADK (NAD kinase)
- NCAPD2 (non-SMC condensin I complex subunit D2)
- NCOA2 (nuclear receptor coactivator 2)
- NDST1 (N-deacetylase and N-sulfotransferase 1)
- NEK3 (NIMA related kinase 3)
- NET1 (neuroepithelial cell transforming 1)
- NIPAL2 (NIPA like domain containing 2)
- NME1-NME2 (NME1-NME2 readthrough)
- NME2 (NME/NM23 nucleoside diphosphate kinase 2)
- NME2P1 (NME2 pseudogene 1)
- NPAS2 (neuronal PAS domain protein 2)
- OR2A4 (olfactory receptor family 2 subfamily A member 4)
- OR2A7 (olfactory receptor family 2 subfamily A member 7)
- ORC1 (origin recognition complex subunit 1)
- OTC (ornithine transcarbamylase)
- OTUD7B (OTU deubiquitinase 7B)
- PARP10 (poly(ADP-ribose) polymerase family member 10)
- PCNX3 (pecanex 3)
- PDSS2 (decaprenyl diphosphate synthase subunit 2)
- PEX26 (peroxisomal biogenesis factor 26)
- PIP5K1C (phosphatidylinositol-4-phosphate 5-kinase type 1 gamma)
- PLEC (plectin)
- POLR2A (RNA polymerase II subunit A)
- POLR2H (RNA polymerase II, I and III subunit H)
- PPCDC (phosphopantothenoylcysteine decarboxylase)
- PRKDC (protein kinase, DNA-activated, catalytic subunit)
- PROSER1 (proline and serine rich 1)
- PTK2B (protein tyrosine kinase 2 beta)
- PTPA (protein phosphatase 2 phosphatase activator)
- RANBP10 (RAN binding protein 10)
- RBPJ (recombination signal binding protein for immunoglobulin kappa J region)
- RNF144A (ring finger protein 144A)
- RNF167 (ring finger protein 167)
- RPIA (ribose 5-phosphate isomerase A)
- RPS6KA4 (ribosomal protein S6 kinase A4)
- RPS6KB2 (ribosomal protein S6 kinase B2)
- SARS2 (seryl-tRNA synthetase 2, mitochondrial)
- SCRIB (scribble planar cell polarity protein)
- SCYL1 (SCY1 like pseudokinase 1)
- SEC24B (SEC24 homolog B, COPII component)
- SETMAR (SET and mariner transposase domain methyltransferase)
- SH3BP5L (SH3 binding domain protein 5 like)
- SHKBP1 (SH3KBP1 binding protein 1)
- SLC25A19 (solute carrier family 25 member 19)
- SLC25A30 (solute carrier family 25 member 30)
- SLC2A8 (solute carrier family 2 member 8)
- SLC4A2 (solute carrier family 4 member 2)
- SMPDL3B (sphingomyelin phosphodiesterase acid like 3B)
- SNRNP70 (small nuclear ribonucleoprotein U1 subunit 70)
- SP1 (Sp1 transcription factor)
- SPAG9 (sperm associated antigen 9)
- SPRED2 (sprouty related EVH1 domain containing 2)
- SPRY1 (sprouty RTK signaling antagonist 1)
- SPTY2D1 (SPT2 chromatin protein domain containing 1)
- SRCAP (Snf2 related CREBBP activator protein)
- STOX1 (storkhead box 1)
- STX5 (syntaxin 5)
- SULT1A1 (sulfotransferase family 1A member 1)
- SULT1A2 (sulfotransferase family 1A member 2)
- SULT1A3 (sulfotransferase family 1A member 3)
- SULT1A4 (sulfotransferase family 1A member 4)
- SYMPK (symplekin scaffold protein)
- SYVN1 (synoviolin 1)
- TAF8 (TATA-box binding protein associated factor 8)
- TBC1D13 (TBC1 domain family member 13)
- TBCD (tubulin folding cofactor D)
- TCERG1 (transcription elongation regulator 1)
- TFE3 (transcription factor binding to IGHM enhancer 3)
- TICAM1 (TIR domain containing adaptor molecule 1)
- TLCD2 (TLC domain containing 2)
- TMEM201 (transmembrane protein 201)
- TOMM40 (translocase of outer mitochondrial membrane 40)
- TOMM40L (translocase of outer mitochondrial membrane 40 like)
- TP53INP1 (tumor protein p53 inducible nuclear protein 1)
- TRABD (TraB domain containing)
- TRIB2 (tribbles pseudokinase 2)
- TRIM36 (tripartite motif containing 36)
- TRIM62 (tripartite motif containing 62)
- U2AF2 (U2 small nuclear RNA auxiliary factor 2)
- UBXN8 (UBX domain protein 8)
- ULBP1 (UL16 binding protein 1)
- ULBP2 (UL16 binding protein 2)
- ULBP3 (UL16 binding protein 3)
- USP42 (ubiquitin specific peptidase 42)
- UTP14A (UTP14A small subunit processome component)
- UTP14C (UTP14C small subunit processome component)
- VARS2 (valyl-tRNA synthetase 2, mitochondrial)
- VHL (von Hippel-Lindau tumor suppressor)
- WIPF2 (WAS/WASL interacting protein family member 2)
- WIPI2 (WD repeat domain, phosphoinositide interacting 2)
- ZBTB16 (zinc finger and BTB domain containing 16)
- ZBTB7A (zinc finger and BTB domain containing 7A)
- ZFHX3 (zinc finger homeobox 3)
- ZMIZ2 (zinc finger MIZ-type containing 2)
- ZNF362 (zinc finger protein 362)
- ZNF384 (zinc finger protein 384)
- ZNF444 (zinc finger protein 444)
- ZNF524 (zinc finger protein 524)
